PDCD6IP
Homo sapiens, miEAA, NPInter mature

microRNAs (83):
hsa-miR-101-3p, hsa-miR-1225-3p, hsa-miR-1257, hsa-miR-1271-5p, hsa-miR-1297, hsa-miR-1323, hsa-miR-138-1-3p, hsa-miR-140-3p, hsa-miR-141-3p, hsa-miR-142-3p, hsa-miR-144-3p, hsa-miR-182-3p, hsa-miR-183-3p, hsa-miR-188-3p, hsa-miR-190a-5p, hsa-miR-190b-5p, hsa-miR-1914-3p, hsa-miR-19b-1-5p, hsa-miR-200b-3p, hsa-miR-20a-3p, hsa-miR-2114-3p, hsa-miR-2115-3p, hsa-miR-217-5p, hsa-miR-218-2-3p, hsa-miR-22-3p,
hsa-miR-23a-3p, hsa-miR-23b-3p, hsa-miR-26a-2-3p, hsa-miR-26b-3p, hsa-miR-299-3p, hsa-miR-29a-3p, hsa-miR-29b-1-5p, hsa-miR-29b-2-5p, hsa-miR-3074-3p, hsa-miR-30a-3p, hsa-miR-30b-3p, hsa-miR-30c-1-3p, hsa-miR-30d-3p, hsa-miR-30e-3p, hsa-miR-3115, hsa-miR-3163, hsa-miR-329-3p, hsa-miR-33a-3p, hsa-miR-33b-3p, hsa-miR-340-3p, hsa-miR-34a-3p, hsa-miR-361-3p, hsa-miR-362-3p, hsa-miR-374a-3p, hsa-miR-374b-3p,
hsa-miR-375-3p, hsa-miR-383-5p, hsa-miR-4325, hsa-miR-4330, hsa-miR-497-3p, hsa-miR-500b-5p, hsa-miR-520g-3p, hsa-miR-520h, hsa-miR-524-3p, hsa-miR-532-3p, hsa-miR-544a, hsa-miR-548a-3p, hsa-miR-548a-5p, hsa-miR-548b-3p, hsa-miR-548c-3p, hsa-miR-548d-3p, hsa-miR-548e-3p, hsa-miR-548f-3p, hsa-miR-548h-5p, hsa-miR-548i, hsa-miR-548j-5p, hsa-miR-548k, hsa-miR-548l, hsa-miR-548n, hsa-miR-548o-3p,
hsa-miR-548w, hsa-miR-559, hsa-miR-576-3p, hsa-miR-577, hsa-miR-600, hsa-miR-617, hsa-miR-760, hsa-miR-875-3p
